microRNA set: NONHSAG050397
Species: Homo sapiens
Database: miEAA, NPInter mature

microRNAs (13):
hsa-miR-130a-3p, hsa-miR-130b-3p, hsa-miR-186-3p, hsa-miR-300, hsa-miR-369-3p, hsa-miR-372-3p, hsa-miR-374c-5p, hsa-miR-381-3p, hsa-miR-409-5p, hsa-miR-452-3p, hsa-miR-4676-3p, hsa-miR-655-3p, hsa-miR-892c-3p
